gga-miR-7481-5p
Gallus gallus, miRDB v6.0

Method: targets predicted by MirTarget, scored from 50 to 100; a score above 80 is most likely real

Predicted targets, score 80 to 90 (200):
MPP6, TMEM33, PELI3, TAB2, CLASP2, KPNA1, LAMA4, KCNB2, MPLKIP, INSYN2A, RBM48, BICD2, FAM124A, SETBP1, ONECUT2, DENND5A, HACD1, RAB21, PATZ1, MYL3, SPECC1, SYNPO2, SLC16A1, TCF20, ANKDD1A,
COLEC12, SLC25A36, ESRP2, ARHGEF6, CBX7, CA8, SIM1, C5orf24, CNR1, MAK, ABHD2, SLC35E1, ABHD18, ZBTB41, LARP1, ANGPT2, RBP7, LRRTM1, NPEPPS, AMIGO2, ATP10B, ATP2B1, FGD5, TREMB1, ARRDC3,
KLF12, BPTF, GABRA5, UNC5D, EEF1A2, ATP23, ZC3H6, BRD3, MBNL3, DUSP27, CCDC39, TGFBR2, SYN3, NCAM1, TRABD2A, TMED5, OPTN, BBTN1, LZIC, SLC22A23, RPP40, GPATCH2L, LOC427240, CREB1, MAP1B,
ORC2, LINGO1, PPP1R9A, TNRC6C, SLC8A3, PLET1, RNF24, MPP7, SLC1A3, TFAP2B, CIT, WNT11, WDTC1, NRXN1, EDNRA, TRAF6, TSHZ2, CAB39, VPS4B, UBE2V1, ELAVL2, RPS6KB1, KLHL15, RAB10, ZMYM4,
E2F5, PHRF1, TEAD1, XKR4, MOSPD2, TFB2M, ATP13A5, AIF1L, HELZ2, EIF2AK4, TENM1, BNC2, GJC2, TROVE2, EZH2, POMK, KIAA2013, GABRA4, SREBF1, STK26, BCKDHB, NIPAL4, MYH9, AFDN, SCN1A,
ALOX5AP, NFYA, ATL1, ST3GAL5, GTPBP6, AKTIP, SYNE3, JAKMIP2, CTDSPL2, ASH1L, SLC6A1, RNF111, CADM2, USE1, KIAA0319, WDR62, GRIK3, MFSD6, PHF12, RFX7, DKK2, TMEM62, MET, OAF, CALCOCO2,
CARS, COL13A1, NUCB2, SKP2, NTNG1, TMCC1, SLC24A2, SYT10, GPR19, ETS1, WDR37, YTHDC1, RELN, SMURF2, EHMT1, TTC21B, CHD2, KRAS, PDPN, EIF4G3, MTMR6, FAM155A, TJP2, DPH6, BLOC1S5,
NDUFA4, OSBPL5, TRPS1, KCND3, GPD1L2, MFSD11, PACC1, SLC7A10, ZMAT4, RASSF3, NIPSNAP2, MACO1, CCR6, SPOCK3, ZNF143, SLC1A7, CASP2, COPS9, FZD4, CCDC91, HAGH, BROX, SMC6, PARD3, C6orf89

Predicted targets, score 90 to 100 (92):
- ABCG8 (ATP binding cassette subfamily G member 8)
- ADAMTS12 (ADAM metallopeptidase with thrombospondin type 1 motif 12)
- ADAMTS9 (ADAM metallopeptidase with thrombospondin type 1 motif 9)
- ARHGAP6 (Rho GTPase activating protein 6)
- ASCL4 (achaete-scute family bHLH transcription factor 4)
- AXIN2 (axin 2)
- BCL11A (BCL11 transcription factor A)
- BEND4 (BEN domain containing 4)
- BMP7 (bone morphogenetic protein 7)
- CA4 (carbonic anhydrase 4)
- CAMSAP2 (calmodulin regulated spectrin associated protein family member 2)
- CCBE1 (collagen and calcium binding EGF domains 1)
- CD200R1B (CD200 receptor 1B)
- CDCA7L (cell division cycle associated 7 like)
- CDH10 (cadherin 10)
- CLOCK (clock circadian regulator)
- COL15A1 (collagen type XV alpha 1 chain)
- COL8A2 (collagen type VIII alpha 2 chain)
- CRBN (cereblon)
- CUX1 (cut like homeobox 1)
- DEPDC1B (DEP domain containing 1B)
- DIP2B (disco interacting protein 2 homolog B)
- DPY19L1 (dpy-19 like 1)
- ELFN2 (extracellular leucine rich repeat and fibronectin type III domain containing 2)
- EPS15 (epidermal growth factor receptor pathway substrate 15)
- ERC1 (ELKS/RAB6-interacting/CAST family member 1)
- ERG (ETS transcription factor ERG)
- ETV1 (ETS variant 1)
- F2RL2 (coagulation factor II thrombin receptor like 2)
- FAM81A (family with sequence similarity 81 member A)
- FBXO41 (F-box protein 41)
- FBXO8 (F-box protein 8)
- FIGN (fidgetin, microtubule severing factor)
- FLRT2 (fibronectin leucine rich transmembrane protein 2)
- FREM2 (FRAS1 related extracellular matrix protein 2)
- G3BP1 (G3BP stress granule assembly factor 1)
- GABBR2 (gamma-aminobutyric acid type B receptor subunit 2)
- GRIA4 (glutamate ionotropic receptor AMPA type subunit 4)
- GSK3A (glycogen synthase kinase 3 alpha)
- HECW2 (HECT, C2 and WW domain containing E3 ubiquitin protein ligase 2)
- HOOK3 (hook microtubule tethering protein 3)
- HOXA11 (homeobox A11)
- HS3ST3A1 (heparan sulfate-glucosamine 3-sulfotransferase 3B1)
- IL1RAPL1 (interleukin 1 receptor accessory protein like 1)
- INO80C (INO80 complex subunit C)
- IPMK (inositol polyphosphate multikinase)
- KBTBD2 (kelch repeat and BTB domain containing 2)
- KCNK10 (potassium two pore domain channel subfamily K member 10)
- LARGE1 (LARGE xylosyl- and glucuronyltransferase 1)
- LXN (latexin)
- MAFB (MAF bZIP transcription factor B)
- MAP9 (microtubule associated protein 9)
- NDST4 (N-deacetylase and N-sulfotransferase 4)
- NEK6 (NIMA related kinase 6)
- NPC1 (NPC intracellular cholesterol transporter 1)
- NR2C2 (nuclear receptor subfamily 2 group C member 2)
- NR6A1 (nuclear receptor subfamily 6 group A member 1)
- NUDT1 (nudix hydrolase 1)
- P2RX5 (purinergic receptor P2X 5)
- PCDH7 (protocadherin 7)
- PEX5L (peroxisomal biogenesis factor 5 like)
- PKNOX2 (PBX/knotted 1 homeobox 2)
- PLAGL2 (PLAG1 like zinc finger 2)
- PLEKHB2 (pleckstrin homology domain containing B2)
- PLOD2 (procollagen-lysine,2-oxoglutarate 5-dioxygenase 2)
- PLXNA2 (plexin A2)
- PTPN3 (protein tyrosine phosphatase, non-receptor type 3)
- PTPN6 (protein tyrosine phosphatase non-receptor type 6)
- PXDN (peroxidasin)
- RAB39B (RAB39B, member RAS oncogene family)
- RNF169 (ring finger protein 169)
- SLC10A7 (solute carrier family 10 member 7)
- SLC12A2 (solute carrier family 12 member 2)
- SLC45A4 (solute carrier family 45 member 4)
- SLC6A12 (solute carrier family 6 member 12)
- SP4 (Sp4 transcription factor)
- STN1 (STN1, CST complex subunit)
- STON2 (stonin 2)
- TBC1D22A (TBC1 domain family member 22A)
- TFDP1 (transcription factor Dp-1)
- TGFB2 (transforming growth factor beta 2)
- TMEM196 (transmembrane protein 196)
- TNPO1 (transportin 1)
- TNS1 (tensin 1)
- TOB2 (transducer of ERBB2, 2)
- TPPP (tubulin polymerization promoting protein)
- TRIB2 (tribbles pseudokinase 2)
- VTCN1L (V-set domain containing T cell activation inhibitor 1 like)
- WDR33 (WD repeat domain 33)
- WWC3 (WWC family member 3)
- XKR6 (XK related 6)
- ZBTB20 (zinc finger and BTB domain containing 20)

Transcript models since retired from RefSeq, score 80 or more (174):
XM_015287282, XM_015296314, XM_015287207, XM_015292523, XM_015276183, XM_015297586, NM_204601, XM_015278248, XM_015284730, XM_015286585, XM_015295008, XM_015286694, XM_015295007, XM_015293213, XM_015295291, XM_015289489, XM_015290354, XM_015282541, XM_015287339, XM_015298878, XM_015285434, XM_418948, XM_004939343, XM_015291475, XM_015294493,
XM_015279699, XM_015293158, XM_004937722, XM_015278017, XM_015295638, XM_015291472, XM_015277331, XM_417506, XM_015273238, XM_426211, XM_015291484, XM_015280086, XM_015278178, XM_015293915, XM_015297936, XM_015295011, XM_417236, XM_015280736, XM_004939658, XM_015284635, XM_015278191, XM_015280245, XM_004935074, XM_015293204, XM_015283870,
XM_015281844, XM_015278020, XM_015294576, XM_015288343, XM_015285889, XM_015278247, XM_015295639, XM_015294259, XM_015278117, XM_004935601, XM_015285552, XM_015294199, XM_015283042, XM_015294047, XM_015289358, XM_015291477, XM_015292115, XM_015292214, XM_004937731, XM_425806, XM_015298877, XM_015280247, XM_015295632, XM_015277822, XM_015292472,
XM_015292359, XM_015278245, XM_015290670, XM_015278253, XM_015286718, XM_015278177, XM_015300252, XM_015276182, XM_015297806, XM_004938065, XM_015292358, XM_015280246, XM_015278173, XM_015295009, XM_015284275, XM_015295010, XM_015292524, XM_015286786, XM_424482, XM_015291481, XM_015288799, XM_015278254, XM_015278246, XM_015278196, XM_015286905,
XM_015298875, XM_015294193, XM_015296458, XM_015286758, XM_015289356, XM_004947774, XM_015287202, XM_015278249, XM_015300256, XM_015276011, XM_015286793, XM_004944816, XM_015300776, XM_015281867, XM_015283835, XM_015294575, XM_015285890, XM_015288805, XM_015291479, XM_015278176, XM_004937725, XM_015278255, XM_015276955, XM_015278051, XM_015288813,
XM_015295634, XM_015302242, XM_015288333, XM_015288338, XM_015292114, XM_415100, XM_015298876, XM_015291482, XM_015294195, XM_015278922, XM_015297933, XM_015288721, XM_015276104, XM_015281845, XM_015291480, XM_015282543, XM_015280494, XM_015277127, XM_015297934, XM_015278179, XM_015291483, XM_015300937, XM_015273242, XM_015281846, XM_015278175,
XM_004944560, XM_015292954, XM_420039, XM_004937723, XM_015291112, XM_015288794, XM_004947772, XM_417344, XM_015289420, XM_004944723, XM_015278174, XM_015286800, XM_015291478, XM_015280203, XM_015287200, XM_015291591, XM_015281755, XM_004938467, XM_015290375, XM_015278050, XM_004948063, XM_004937931, XM_015295006, XM_015291476
